# oxalic acid secretion

Organism: Rattus norvegicus
Source: Gene Ontology annotations
Aspect: biological process
Evidence codes: ISO sequence orthology

The controlled release of oxalic acid, ethanedioic acid, by a cell or a tissue.

Genes annotated directly (2):
- Agxt (alanine--glyoxylate aminotransferase): acts upstream of or within, ISO
- Slc26a6 (solute carrier family 26 member 6): involved in, ISO

Identifier: GO:0046724
Synonyms: oxalate secretion
Parent terms: is a oxalate transport; is a acid secretion
